# JAK-STAT-Ncore

Organism: Homo sapiens
Source: Signalink, ConsensusPathDB

Genes (18):
- CISH (cytokine inducible SH2 containing protein)
- IL22RA2 (interleukin 22 receptor subunit alpha 2)
- IRAK1 (interleukin 1 receptor associated kinase 1)
- IRAK2 (interleukin 1 receptor associated kinase 2)
- PIAS1 (protein inhibitor of activated STAT 1)
- PIAS2 (protein inhibitor of activated STAT 2)
- PIAS3 (protein inhibitor of activated STAT 3)
- PIAS4 (protein inhibitor of activated STAT 4)
- PTPN1 (protein tyrosine phosphatase non-receptor type 1)
- PTPN11 (protein tyrosine phosphatase non-receptor type 11)
- PTPN2 (protein tyrosine phosphatase non-receptor type 2)
- PTPN6 (protein tyrosine phosphatase non-receptor type 6)
- PTPRC (protein tyrosine phosphatase receptor type C)
- RACK1 (receptor for activated C kinase 1)
- SH2B1 (SH2B adaptor protein 1)
- SOCS1 (suppressor of cytokine signaling 1)
- SOCS3 (suppressor of cytokine signaling 3)
- STAM (signal transducing adaptor molecule)
